Gene list: U138 (part 2 of 2)
Species: Homo sapiens
Database: Harmonizome dataset BioGPS Cell Line Gene Expression Profiles
Description: Human glioblastoma cell line; established from a 47 years old human male. (BRENDA Tissue and Enzyme Source Ontology, BTO_0002127)
Set type: cell line
Association: gene-cell line associations by differential expression of gene across cell lines
Measurement: gene expression by microarray

Low expression, continued:
BID, PRKAG2, LLGL1, SCEL, PDGFRL, MUC13, TESPA1, DNAH7, PIM2, ADGRE2, COX10, AFF2, DNAJC1, PLA2G4C, SNAP91, HAND2, IGLL1, DHRS9, SELENBP1, TAF7L, STAT4, PCDHA6, IL20RA, DSC3, IPPK,
DIRAS3, ATXN2L, ATP5MJ, MPPED2, SLC9A7, PIGA, GFOD1, EIF4EBP2, CNGB1, DRD3, FPR1, TRPV2, KIAA0319L, NEURL1, ALDH3B2, DOCK9, HUWE1, ZNF671, ABCG1, RTL10, RPS14, ARHGEF4, SCAI, GRIA3, AVPR2,
LCK, IQCC, DND1, NR2E1, MYLK3, DRD1, FAM13C, MOBP, DDC, HSD17B7, MLNR, GABRA1, PRDM12, SIT1, ICA1, MYO19, ARHGAP26, CYTIP, AFDN-DT, GJA3, MRPS27, PTPRF, PKDREJ, PCDH8, TRPV4,
SEMA3D, USP6NL, MLLT3, PREX2, LILRB2, VDAC2, SCARB1, IL26, AMELX, SFTPB, SLC26A3, MAGEB2, RSAD2, LOC441601, RPGR, KLF1, ZNF529, FUT2, AP3B1, PGR, SPATA31C2, POU4F1, LYZ, RALGPS2, MAGEB1,
MAGEA11, N4BP2L1, SLURP1, SMR3A, POU1F1, DAPK2, MTNR1B, GZMH, CD226, CTSZ, CRLF1, PTBP3, TCF21, RAB3A, SASH3, CXCL13, LRRC1, MORC1, LILRB3, GLRX5, LTB4R2, TDP1, LOC100287387, SLC12A5, H2AC16,
CHML, CFI, H2AC15, DUX1, PDGFB, PRND, PARD6B, MT1M, SCN10A, DDX25, FCF1, GSTCD, NIN, CNNM3, SNRPE, TRIM66, ZNF185, PAPOLA, TIMM17A, TNFRSF14, KCNK5, DMC1, LCOR, PLEKHA8P1, CERT1,
SERPINA10, IBSP, LUC7L, HNF4G, CYP2D6, RPS14P3, ZBED2, LPAR4, TRPC5, WDR33, MIA2, TRPC4, MCM9, GNRH1, ABCA12, NPAS1, PHF20L1, MYH1, ALDH1A1, STX11, ALOXE3, DCAKD, FAM193B, BRDT, BPESC1,
PLAC4, ATP11A, OPRM1, CD209, MAB21L2, ARHGAP19, HSP90AB1, MST1R, DSC1, REPS1, INHA, FBLN2, HSD17B14, NIPSNAP1, ARG1, SLC16A5, OGN, EGR4, FLT4, TNFSF4, NOP14-AS1, CAND2, NOD2, ST14, SIX3,
FMO3, TRPV1, FOCAD, KDR, CUX2, HCP5, TCAP, ATG16L1, MYO16, EIF1, CORIN, PPA1, NAIP, NAAA, CTNND2, FZD9, UBA6, SLC38A10, TPSAB1, SRY, WFDC1, GPR17, APC2, TYROBP, GART,
ZNF205, CTSC, DGKD, MATN4, ERC2-IT1, ABCC4, H2BC17, MKNK1, MTARC1, RBMX2, MOG, CLDN18, ELOA2, IL18R1, CRISP3, GGCT, JPH3, SMC1A, IL18BP, ACKR5, TRAPPC13, KRT20, GABRA3, ZNF80, ICAM2,
APBB1IP, IL21, SYCE1L, MYCL, OPRPN, OR7A17, PSG1, RFPL1, SLC34A2, ZNF365, LILRA1, TRAC, SCARF1, BRINP2, TMPRSS11E, GFI1, S100A7, OR1D2, TP53I11, SYT12, CD22, LTBP4, TAOK1, HYDIN, DIMT1,
CREG1, SNAI1, NOX5, FAM182A, BTN2A2, GVINP1, C5orf22, HOOK1, ATF7IP2, STEAP4, PELI1, CRTAM, SNX10, HMGCS1, NR6A1, EYA4, SLC5A12, PYY2, CLASRP, IGLV3-19, RPL39L, CDR1, HHLA2, RPH3AL, NAT8,
ABAT, ELOVL5, SRD5A2, PKD1L1-AS1, PCYT1B, BST1, ZNF257, DEFA5, EMC6, TRPA1, KRT32, MYBL2, EPN3, ZNF646, KCND3, ABHD3, FUT7, PMS2P4, CRISP1, ZNF165, SRPK3, ZNF440, SLC26A4, ARHGEF15, CNTN1,
P2RY2, PPP6C, LUZP2, FKBP6, NAALAD2, GABRA6, DKFZP434C153, ZNF460, CP, RIPOR2, PDE6C, MYH13, KCNK3, CFAP70, MYRF, TIGD6, CAPN6, ADGRD2, NLRP2, SOX21, HNF1B, CDKN2A-AS1, NACA4P, ZNF334, CD8B,
SLC12A2, SLC52A1, ALPG, SYNPO2L, TM7SF2, TACSTD2, PTK6, FMO6P, MCAM, ADAM22, SDHAF3, PRO2012, KLRC3, LHX1, SLC38A3, TBX6, IL17A, RFPL1S, SLC37A1, DIO1, MED14, COX7A1, PPP1R9A, OR7A10, OTOR,
GOLGA6A, JAK3, CD14, CHD1L, TMEM255A, CDKL2, LCP2, DHX34, CHRNA1, SPRR1A, MCM3AP-AS1, EXTL1, ASB9, SPINT3, ZNF549, HMHB1, BARX2, S100A14, AFDN, KIF2A, PIGO, RPS4X, NR5A2, HEXA-AS1, ZKSCAN7,
CYLC2, GLA, EFNA2, TFAP2B, NPY2R, MARCHF1, POLR1D, MMP20, PDXK, TNPO1, LOC220077, CHRNB2, FOXB1, POU2F3, CRYBB2P1, SOX30, SNHG20, RBP1, PACS1, PTTG2, SERPINF1, SNCAIP, USP49, ATG4A, F11R,
MKRN3, SLC1A6, ACTN2, LOC57399, KLK13, PRKCQ, NXPH4, CXCL12, CCDC144A, KCTD14, ECD, ATP2B3, PSG5, RIPPLY3, CHRNA10, TCN1, MYT1, TNP2, SYT13, MISP, PPP2R2B, SLC13A3, VWA5A, PLLP, GIMAP4,
P2RY14, BMP10, HAS1, NGF, N4BP3, ESR1, ZNF195, PYY, VHL, LHX5, PPARA, CA9, POF1B, H2AC8, DGKG, LMO3, BANK1, PTPN6, BMP2, NEIL1, SIM2, PSMD11, PFKFB4, OPRD1, ADH1B,
HLA-DQA1, SMPDL3B, IGLV2-23, MGC4859, SIGLEC7, PALM, SERPINB9, TM6SF1, RASSF7, KCND2, RPL5, PDE6A, ACSM3, ASIC3, AMN, BMP5, TNNI1, TPSD1, SEMA3E, FGF8, NTRK1, PILRA, POU6F2, PRKX, SUSD5,
DSG2, KLK12, NFKBIL1, POU4F2, SCUBE3, DRC4, HAPLN1, TNP1, ADH1A, MBL2, B3GALT4, SOX17, HSPA6, PLXDC1, PTH, GK, ADAM28, HCFC1, HOXB1, KRTAP5-9, TBX1, EPHA3, LOC100507630, PARP16, KDM5C,
KRT16, SLC2A2, NUP62CL, CYP2A7P1, FLJ13224, POM121L2, RCC1, SARDH, CUZD1, BYSL, LRRC2, AHCTF1, RLN1, CATSPERB, TNFRSF11B, FETUB, GAGE1, TCP10L3, PPP1R1A, GPR27, TRIM10, GABRA5, GABRR2, OR2B2, BACH2,
GRIK2, MYL10, EFNA1, OAZ3, GBX2, SLC25A31, GYPA, RGS1, GABRE, ADCY7, ATP1B2, P3H4, SP3P, MROH7, SELE, H2BC11, PALMD, SFRP4, HMGB3, MAGI1, SEC14L4, LTK, KCNJ13, MC3R, H4C1,
CDC23, CT62, TULP2, GTPBP10, B3GALNT1, FAAP24, CAV2, RPL23A, BEGAIN, DAPP1, GYPE, EYA2, PATJ, ANGPT2, CPAP, TBXT, ZBTB39, PRTN3, TUBB1, TNK1, PNISR, AZU1, UNC13A, H1-5, CSTF2,
CBLC, GSC2, TYRP1, SH3PXD2A, MPO, DNAH3, NXPE4, DOCK5, LAX1, H2BC3, SIGLEC5, SOX14, NRAP, TLX1, SLC22A3, ARL14, GLRA2, VPS13A, FOXH1, CYBB, HCLS1, SCN9A, NGFR, SI, DNAH9,
CYP7A1, COL4A6, RERGL, ITPR2, HSD3B1, MRPL57, LUZP4, MYOZ2, MSTN, ASXL2, MROH9, PPFIA2, ANKRD53, PRRG4, REEP2, BRIP1, COL4A4, NOS3, HTR2C, GAL3ST4, KIR2DL2, ELAVL3, LECT2, HOXB8, ZNF770,
FAM135A, G3BP1, PHF24, ADAM5, FCAR, NBEAL2, SYN1, RPS13, PIWIL1, TUT1, DMD, AKAP10, GNAO1, HTN1, GPC3, SSX1, KLHL28, CES1P1, ENPEP, NOP2, SPO11, GJB3, POU3F1, PDK4, CFAP44,
GCM2, GFRA1, MTRF1L, ADARB1, GNA15, TESK2, NAA35, CSN1S1, PMEL, CYP19A1, AMACR, ADGRB3, SPDEF, MSH4, FGF4, USP19, CLCA2, KLHDC8A, KCNJ12, MAGEA8, CD36, DHCR24, PAGE4, CPM, KCNK12,
SSTR3, TMEM176B, MS4A3, SLC38A4, KCNK15, MGC12488, TGFB3, SLC44A1, CCR3, TRIM17, SERPIND1, RUNDC3A, CTSH, CASP2, AKAP6, FGF1, POLR3G, OR2H2, PBOV1, C4BPB, KPTN, TRAPPC10, ZNF749, PLEKHS1, POU3F4,
SPON1, PELO, IGSF6, RPL10A, LYVE1, JADE3, EMSY, OR7E14P, RGS13, CLK3, ZNF41, MIR600HG, WDR55, GPATCH4, NRXN3, CEP295, ZC2HC1C, NMRK2, TDG, IL27RA, KRT31, COL4A3, FGF18, CLDN9, PRKAR2A,
KLHL23, ASH1L, PLCL2, ZBBX, MOCS1, ALPK1, SRRM1, GP6, EGOT, ZNF204P, CIRSR, CDS1, FERRY3, GPR85, PDCL, MTARC2, SHANK1, P2RY10, SIGLEC8, ZNF674, PRPS1L1, ASIP, VWA1, FGF23, CYP46A1,
POMP, PCDHGA11, FOLH1, PRDM1, KRT12, HRG, ATAD5, CLEC7A, TUBA8, FCGR3B, AGBL3, TSHR, BBC3, IL17B, ZNF157, RASA2, SLC10A2, CD52, ATP8A2, OLAH, CMAHP, PON1, NEUROG2, KIF24, MBTD1,
IBA57, TNNC1, FBXO4, CD40, MYO7A, OLIG2, G6PC1, ZNF467, PIP5K1B, LOC100127972, ALX1, SH3GL2, SYCP2, CDY1, FCRL2, ACTL6B, TCHH, MIS12, RPS11, MYH14, SPEF1, GABRB2, POLR2A, NACA2, GAPVD1,
CDK7, HOXD12, STAB2, IL1R2, KIR3DX1, EDDM3A, HAL, PLPPR3, PVR, SMIM14, CSRP3, GLRA3, RANBP17, IGLJ3, KCNH6, KCNJ3, SORT1, RNF43, CHRNA9, DDN, GPR87, SSX7, TEFM, LOC100130331, APOBEC3F,
YRDC, ITGB6, GRM1, RFXAP, COL2A1, LPCAT3, SPATA1, OR12D2, YARS2, GPR3, SPINK1, CA4, NEFH, LAMP3, H3C7, MBNL2, PRDX3, PGAM2, COL11A2, RAI2, MSLN, MGAT3, FABP6, SCRT1, ATP5IF1,
CCAR2, KLHL41, RCN3, CDH6, KCNV2, ISG20L2, ACSL6, PROSER1, TRPC2, NOLC1, MKS1, C8orf44, WDCP, BBOX1, GIMAP6, PRPF8, ACOXL, EHF, CST1, PADI1, ARID3B, CD28, GLYAT, TOX3, ZNF614,
VNN1, GTPBP4, TREML2, LACTB2, NEBL, ALDOB, STMN2, SH2D3A, MASP2, CAMK2A, OVOL2, ASB4, MDM4, CDKL3, GAB1, PLA2G1B, MAGEC1, SHCBP1L, TFAM, CLEC2D, ATP6V0A4, SBNO1, TRIM58, BAIAP2L2, ITGA2B,
PITX1, MAGIX, GRIA1, RIOX1, OBP2A, SLC18A1, GABRG3, FLT3, GCHFR, CLPP, FBXL8, RAPGEF4, ZP2, TRDN, RIMS2, HEY2, HAB1, IMPG1, NEUROG3, VRTN, FGF20, CXCL11, THSD4, FGL1, ZNF117,
GNRHR, XRCC4, CYP4B1, UTS2, ANGPTL7, ELAPOR1, LINC00472, GPR75, APOA2, SERPINF2, MELTF, LYPD1, CYP2U1, LRRC19, CHD2, BRCA2, COCH, FUT6, DNAH17, RND1, TTTY14, SCNN1A, IMPG2, MGAT4C, COL9A3,
SLC7A4, ZFP2, TRAF4, CLTA, RFPL3S, IGKV1-5, PIP5K1A, SLC25A5, CALML5, GNAT1, MYH8, ZSCAN12, RUBCNL, P2RY13, CA1, DNAH6, ALAS1, CDH20, NOL10, ARTN, DDX18, MAPK4, U2AF1, KRT85, ANO1,
LRRTM4, VCX2, MEFV, ALDH18A1, SIGLEC6, CFTR, ATP6V0A2, CASQ1, BRD7P3, ZNF750, GPM6B, TIMM13, SLC6A20, MXRA5, HNRNPL, AQP4, FBL, AFG2B, SLITRK2, CACNA1B, MNDA, MS4A2, ADCY1, DMTN, CHL1,
KCNJ16, TRPC6, B3GALT1, RS1, UNC5C, KCNV1, MIR9-1HG, FBXL15, ELOVL2, ADH1C, TGM4, GATM, KIR2DS2, FNDC8, COL21A1, DLGAP1, GATA2, CFHR4, SLC2A6, CDHR1, INE1, LY6G6D, GFAP, ADAM18, GPR88,
IFI27, FGG, DNALI1, MTOR, CX3CL1, DNTT, MYEF2, GABRQ, DACH1, KLRF1, HBBP1, POU3F2, RPE65, SLC22A6, ZPR1P1, PTPRC, SSX5, HMGN1, CLCA3P, DUOX2, ALOX15, RHOH, RUNDC3B, TYMP, SOX1,
CSPG5, PDHA2, NFYC, SLC2A1, LCE2B, NHLH2, IL12A, SIGIRR, PPM1H, LLPH, KLRA1P, NOL4, MRPS31, PKNOX1, PRSS21, GCN1, TSPOAP1, ADAMTSL3, FAM110D, UGT2A3, FLNB, IER3, CDK18, CYP4F12, NAA11,
ALDH5A1, GAP43, MTF1, USP53, TXK, APOA4, ANKRD1, THAP9, GALT, SPRR2B, TET3, TNFSF8, ANKHD1, LOC100130741, PADI4, THSD7A, KLRC4, MYB, HPS1, CACNG5, HSPD1, NEUROD1, GRM5, MYH3, TFB1M,
MINDY3, CADM3, CNN1, FBXW4P1, CYSLTR1, ANKEF1, H2AJ, ITGB2, MS4A4A, AREG, GLI1, CACNG3, MAK, PMCHL1, OPCML, C2, FRMPD1, SCN4A, MYH15, CXCL1, DKKL1, LRRN3, KDM5A, C2CD2L, FKSG49,
INKA2, COL7A1, LMO2, SDF2L1, SCG3, ZNF214, ALDH1A2, TACR1, CEP72, NETO2, MAD2L1BP, PARD3, TTLL12, SLC16A1, LRTM1, RAD9A, RPL23AP53, PTPRB, ACSM1, B9D1, CA10, KCNMB2, PSPN, FOXP3, AMH,
LGALS13, ZNF428, H2BC15, TFDP3, ARAP2, GNL3LP1, HTR7, CALCR, CXADR, CLDN14, BHMT, PAK5, TRAT1, COX7A2, SLC9A2, ELP1, OR7E87P, SEMG1, TG, RHO, VAV3, TPPP3, MEP1A, MUC5B, OR2J2,
TMEM212, CSRNP2, POU5F1B, ZC3H7B, OR10H2, PVRIG, GLP2R, GSTT4, BPNT1, ZNF10, IQCH, MAPK13, KDM3B, ZNF135, CRH, SLC17A6, ZXDB, GPR143, NNAT, POU2AF1, TMEM176A, IL36R, CTNNA2, BLMH, CCDC40,
TIMM17B, CCN6, FDPS, PPRC1, ACAD10, HNRNPA0, MACF1, PWAR5, DNAAF1, FABP5, PSD, PON3, CROCCP3, FUT3, STARD8, SNX27, VTCN1, RIBC2, SCUBE2, TIAM2, CNOT6, TMSB4Y, EIF4A3, MYCN, PLD2,
CCND2, OAS3, KCNC1, MAP7D3, PPFIBP2, TLL1, PLEKHJ1, STXBP2, MTM1, IKZF1, RPL36A, PTGDR, MAG, PDE6H, PLCG2, MUC4, KCNAB2, MCF2L2, ATXN3, CD86, SAMHD1, RPL10, KHDRBS2, NCAM2, HYAL4,
BLK, PTGDR2, GRK4, PF4V1, RAB40A, VWA7, ADAM2, DBNDD1, AK2, ZNF280A, TMPRSS2, EPYC, KCNJ5, SYCP1, MLANA, KIAA0894, SERPINC1, CDK5R1, ALDH8A1, CELF3, LY9, ZHX2, KRTAP4-7, MSRB1, LYPLA1,
KLKB1, CYP4F3, LGI2, RGS12, HOPX, CATR1, ZBTB16, HES1, GRIA2, CHIT1, UPK3B, ST18, TNFRSF10D, RPL6, TLR1, RNF17, PEX5L, TFF2, SAMSN1, SLC19A1, BAAT, SLIT1, MSX2, VIP, KIF25-AS1,
CDK8, ZDHHC8BP, CKM, IKZF4, OTOF, IL36RN, CHD1, MYH7B, PPY2P, DTX4, SH3TC2, BICRA, POGZ, ZG16, HOXB9, SPAG11B, EIF4A1, TNFSF10, ACTC1, TSFM, CABYR, MBL1P, GABRR1, GPR52, TFEB,
IGF2-AS, HMGN3, CXCR4, CCL20, IGLV1-40, RPL35A, MMRN1, HOXA4, KCNK10, CALCA, NPAS3, CACNG4, EPHA1, ATP6V1G1, GRB14, THOC2, IGLL3P, DDX49, ART3, KCNA10, MTA2, ZNF695, FYB1, C1QTNF3, TREH,
SLC17A2, KIF1C, LRRTM2, PDZK1IP1, MILR1, CCKBR, TPH1, KRTAP1-3, CD96, TOMM40, SLC25A21, UGT2B4, TTC39A, NPY, APOL2, PHLPP1, TRBV10-2, SPN, H4C8, LHCGR, SFTPC, YJU2, CRYBA1, GAS2, TRGV5,
TREM2, MAGEA1, RARS2, SPATA31F2P, TAC1, FLG, TBX5, OR1F2P, AZGP1P1, TNMD, CD207, SEMA4G, ANOS1, LRRC31, ISOC2, OMG, MGAT5, SNRPD2, CTRL, IFNA1, MMP10, RXFP3, DENND5B, SLC30A10, PRPSAP2,
MAB21L4, SCN7A, RAB3IL1, APOF, CYP3A4, P2RX3, FLJ42627, GNAL, ZFHX2, DDR1-DT, ESR2, ETV7, SOAT2, PGGHG, SLAMF7, MRPL41, IL4R, GGTLC1, DIAPH3, EPO, CXCL14, PARPBP, NUP210, EBP, TRMO,
DCTPP1, PLA2G7, SRF, SGF29, H2BC13, RPL31, FASN, GALNT8, PZP, CCDC134, TIMM50, SRSF4, KHSRP, TMEM131L, CYP2A13, TLR5, SLCO1A2, BRS3, HPCA, SULT4A1, GNAT2, KLHDC3, OR1A2, TP53AIP1, BTAF1,
TNNT2, REPS2, GBF1, PNMT, KLHL24, SELPLG, HNRNPC, BCL9, RANGRF, CAVIN3, SMPD2, BTBD7, TRD, LMNB1, ARHGAP28, LARGE1, HTATSF1, PRRG3, HNF1A, LGI1, RIMBP2, PEX26, HABP4, CERNA1, TGIF2,
SMO, TNFSF9, IKZF2, ESRP2, NR2E3, SNHG3, JRK, MPIG6B, RASGRP3, GSTA3, GUCA1A, TTF2, CACNG2, VGF, ENOSF1, CHN2, DAZL, MAPK8, XYLB, MAGEC3, ZNF76, SUPT20H, ST8SIA2, PYGO1, ITGA1,
CNTNAP2, ADAM29, STATH, CNGA1, OGDHL, AP1G2, RPS6KA1, CEACAM21, PPP6R3, GON4L, IL18RAP, SLC27A3, PTPRH, RNF122, TOM1L1, ZNF701, NUP42, PCDH12, CSF3R, CSNK1G1, NEUROD6, PANK3, ITGB7, ZNF81, HTR7P1,
NCR1, EXO5, TRHDE, KCNA5, TARP, CLCA4, SCRIB, FRMD4B, GPR68, ATP1A1, TNNT3, RASGRP1, CXCL6, FOXO1, SCGB1D1, TSPAN15, MNMIP1, DGCR6L, SREK1, SLC22A13, ARL6IP4, NTS, ACYP1, NOS2, LDB3,
GYS2, MARCHF3, MSMB, NUDT7, CNTN2, PRM1, ADGRL3, ACIN1, NCBP1, ST8SIA3, IFNA5, CCNK, SLC8B1, GDF5, ZNF84, TEX13A, POLE, POLH, GOLGA2P5, DKK2, SHPK, ACADL, RRAD, REEP1, FGA,
KPNA5, RNF121, ERP44, MTTP, PTPRZ1, PPY, EDRF1, BAZ1A, IL10RA, ANKS1B, REM1, UCP2, CCT6A, RNASE2, MTF2, SQLE, RIT2, CTAGE1, DBF4B, UIMC1, FABP2, CIB2, TLR7, EPB41L3, TTC12,
MYT1L, PDE3B, CNN2, CRP, GABRD, MEF2D, UQCRQ, TMPRSS3, INTS14, MYL11, ELF3, PDC, LIPG, ITM2A, LRRC61, CLUL1, NPEPL1, SERPINA3, ZNF613, EIF3M, XCL1, CNNM4, EFNA3, RPL21, HGH1,
MBNL3, LIMD2, MTMR10, DPY19L1P1, EIF3A, CSN2, ZNF589, CALML3, LGR5, MAPK8IP2, PMF1, ERO1B, RHCG, TNKS2, HOXB6, SLC30A5, SSTR2, MUC16, SLC22A7, ARSL, ADAMTSL4, ZNF611, CD6, CWH43, RPL7,
SV2C, PGF, NALF2, ZNF682, ITM2C, CD69, IL2, RHOD, PHC3, BTN2A3P, EDNRB, IDI1, SPEN, HOXB13, ZBTB6, NSG1, IL1RAP, H4C6, TES, MDFI, PITPNM3, DNAJC4, GPRASP1, ISYNA1, ADCY10,
TRIM26, PSCA, TH, HOXD11, OCM2, FBXO24, PREB, CNMD, ALOX5, HLA-DQB1, QPCT, RAB9BP1, LMO7, ZIC3, PSG3, MUC3A, AP3B2, TNFSF15, ADAM11, TNRC6B, THRAP3, ANGPTL3, PRKDC, AGTR2, TAS2R8,
ATP1B4, HOXD3, TNFRSF13B, CCR6, COXFA4L2, WT1, SMARCC1, DRD5, MTHFD2, SFRP1, REX1BD, SLC7A1, ANKRD2, CC2D1A, LRP1B, GATA3, FGL2, VPS13D, POLR2H, SRPK1, GPLD1, MYBPC3, DNMT3B, PDCD6, SNCG,
SPATA7, KRT33A, DFFA, ZNF669, KLK11, MDM2, TBCCD1, AKAP13, HDHD3, OBSCN, HRH3, PAF1, ATRNL1, RMND5A, CFP, POM121, TUB, SLC7A8, KDM4A, CYP4F11, TPO, CCDC88C, PURG, XRCC2, CELA2A,
CORO1A, SUZ12P1, KRT81, VAMP7, GRAP, TEX30, CMA1, GP1BB, GPN3, ADGRV1, TFEC, GLB1L2, FCER2, CALML4, GUCA1B, C9, MPP3, FZD10, PROC, TCERG1, CD1D, PLCXD1, TRPC3, BCORL1, ABCB1,
ADAMTSL2, S100G, LDHAL6B, AJAP1, SKIL, PDE12, UPK1B, CYP24A1
